# phosphatidylethanolamine biosynthetic process

Organism: Dictyostelium discoideum
Source: Gene Ontology annotations
Aspect: biological process
Evidence codes: IBA biological aspect of ancestor; IEA electronic annotation; ISS sequence or structural similarity

The chemical reactions and pathways resulting in the formation of phosphatidylethanolamine, any of a class of glycerophospholipids in which a phosphatidyl group is esterified to the hydroxyl group of ethanolamine.

Genes annotated directly (2):
- pctA (cytidylyltransferase domain-containing protein): acts upstream of or within, ISS | involved in, IEA; IBA
- DDB_G0282337 (hypothetical protein): involved in, IEA

Genes annotated directly: involved in, IBA; IEA (4):
DDB_G0292748, etnkB, DDB_G0276503, etnkA

Further genes annotated to more specific terms (2):
- sgkB (sphingosine kinase)
- sgkA (sphingosine kinase)

Identifier: GO:0006646
Synonyms: phosphatidylethanolamine anabolism; phosphatidylethanolamine biosynthesis; phosphatidylethanolamine formation; phosphatidylethanolamine synthesis
Parent terms: is a phosphatidylethanolamine metabolic process; is a glycerophospholipid biosynthetic process
Child terms with annotated genes: dihydrosphingosine-1-P pathway (2)
